# abolished tRNA guanosine N2,N2-dimethylation

Organism: Schizosaccharomyces pombe
Source: PomBase single-locus phenotype annotations

A cellular process phenotype observed in the vegetative growth phase of the life cycle in which the posttranscriptional addition of two methyl groups to the N2 position of a guanine residue in a tRNA molecule is abolished. Normally, two methyl groups are transferred to the G26 residue.

Genes whose perturbation gives this phenotype (1):
- trm1 (tRNA (guanine-N2)-dimethyltransferase Trm1): trm1-D201A (amino_acid_mutation, Not assayed or wild type, Other) PMID:37805140; trm1delta (deletion, Other) PMID:10611485; trm1delta (deletion, Other) PMID:37805140

Identifier: FYPO:0003957
Synonyms: abolished tRNA guanosine N2,N2-dimethylation during vegetative growth; abolished tRNA m2,2G formation; abolished tRNA N2,N2-dimethylguanosine formation; abolished tRNA N2-guanine dimethylation; tRNA guanosine N2,N2-dimethylation abolished
Parent terms: is a abnormal tRNA methylation; is a abolished tRNA modification
